Organism: Saccharomyces cerevisiae S288C
Source: Gene Ontology annotations
Aspect: biological process
Evidence codes: IDA direct assay

Genes annotated directly (4):
- RAD7 (UV-damaged DNA-binding protein RAD7): involved in, IDA PMID:16675952
- RAD16 (DNA repair protein RAD16): involved in, IDA PMID:16675952
- CUL3 (cullin CUL3): involved in, IDA PMID:16675952
- ELC1 (elongin C): involved in, IDA PMID:16675952

Complexes and other annotated entities (1):
- Global genome repair CUL3-RAD7-RAD16-ELC1 ubiquitin ligase complex: involved in, IDA PMID:16675952

Further genes annotated to more specific terms (3):
- MIG3 (Mig3p)
- RAD14 (DNA repair protein RAD14)
- RSC2 (Rsc2p)

GO term: response to UV
Any process that results in a change in state or activity of a cell or an organism (in terms of movement, secretion, enzyme production, gene expression, etc.) as a result of an ultraviolet radiation (UV light) stimulus. Ultraviolet radiation is electromagnetic radiation with a wavelength in the range of 10 to 380 nanometers.
Identifier: GO:0009411
Synonyms: response to ultraviolet light stimulus; response to ultraviolet radiation stimulus; response to UV light stimulus; response to UV radiation stimulus
Parent terms: is a response to light stimulus
Child terms with annotated genes: cellular response to UV (7)
